PMC11077374__F3
Homo sapiens, Harmonizome dataset PFOCR Pathway Figure Associations 2024

HuR during Wnt/Beta-catenin signaling pathway, autophagy and drug resistance in pancreatic cancer (Pathway Figure Optical Character Recognition, )

Study: PMC11077374
Link: https://pfocr.wikipathways.org/figures/PMC11077374__F3.html
Set type: pathway
Association: protein-pathway associations extracted from figures in published literature
Measurement: association by literature curation

Genes (7):
- ATG7 (autophagy related 7)
- CTNNB1 (catenin beta 1)
- DCK (deoxycytidine kinase)
- EIF3B (eukaryotic translation initiation factor 3 subunit B)
- IDH1 (isocitrate dehydrogenase (NADP(+)) 1)
- WEE1 (WEE1 G2 checkpoint kinase)
- WTAP (WT1 associated protein)
